GO term: negative regulation of ERK1 and ERK2 cascade
Species: Sus scrofa
Database: Gene Ontology annotations
Description: Any process that stops, prevents, or reduces the frequency, rate or extent of signal transduction mediated by the ERK1 and ERK2 cascade.
Identifier: GO:0070373
Synonyms: down regulation of ERK1 and ERK2 cascade; down-regulation of ERK1 and ERK2 cascade; downregulation of ERK1 and ERK2 cascade; negative regulation of ERK1 and ERK2 signaling pathway; negative regulation of ERK1 and ERK2 signalling pathway; negative regulation of ERK1/2 cascade
Parent terms: is a negative regulation of MAPK cascade; is a regulation of ERK1 and ERK2 cascade
Regulates: negatively regulates ERK1 and ERK2 cascade
Aspect: biological process
Evidence codes: IBA biological aspect of ancestor; IEA electronic annotation; IMP mutant phenotype; ISS sequence or structural similarity

Genes annotated directly (2):
- DUSP29 (dual specificity phosphatase 29): involved in, IEA; ISS
- GPER1 (G protein-coupled estrogen receptor 1): involved in, IMP PMID:23840305; IEA

Genes annotated directly: involved in, IBA (6):
- SPRY1 (sprouty RTK signaling antagonist 1)
- PTPN2 (protein tyrosine phosphatase non-receptor type 2)
- POC1A (POC1 centriolar protein A)
- DUSP9 (dual specificity phosphatase 9)
- SPRY3 (sprouty RTK signaling antagonist 3)
- SPRED3 (sprouty related EVH1 domain containing 3)

Genes annotated directly: involved in, IBA; IEA (7):
- PTPN1 (protein tyrosine phosphatase non-receptor type 1)
- SPRED1 (sprouty related EVH1 domain containing 1)
- SPRY2 (sprouty RTK signaling antagonist 2)
- DUSP3 (dual specificity phosphatase 3)
- DUSP6 (dual specificity phosphatase 6)
- SPRED2 (sprouty related EVH1 domain containing 2)
- TNIP1 (TNFAIP3 interacting protein 1)

Genes annotated directly: involved in, IEA (20):
DUSP4, PSCA, DUSP26, EMILIN1, PHB1, PTPRR, EZR, NLRP6, PTPRC, SMAD4, ATF3, EPHB2, RANBP9, EPHA4, DUSP10, ADIPOQ, DAB2IP, TLR4, SEMA6A, GBP1
